glutarate-semialdehyde dehydrogenase (NADP+) activity
Escherichia coli K-12, Gene Ontology annotations

Catalysis of the reaction: 5-oxopentanoate + NADP + H2O = glutarate + NADPH + 2 H+.

Identifier: GO:0102810
Parent terms: is a aldehyde dehydrogenase (NADP+) activity
Aspect: molecular function
Evidence codes: IDA direct assay; IEA electronic annotation

Genes annotated directly (1):
- gabD (succinate-semialdehyde dehydrogenase (NADP(+)) GabD): enables, IDA PMID:30498244; IEA
